Organism: Caenorhabditis elegans
Source: WormEnrichr library GO Molecular Function AutoRIF
Set type: genes linked to the term through PubMed papers that mention both

Genes (23):
- cdf-2 (Cation efflux protein cytoplasmic domain-containing protein)
- ced-9 (Apoptosis regulator ced-9)
- daf-16 (Forkhead box protein O)
- egl-1 (Programmed cell death activator egl-1)
- F21D5.3 (Multicopper oxidase;Plastocyanin-like domain-containing protein)
- fpn-1.1 (Solute carrier family 40 member)
- glb-33 (G-protein coupled receptors family 1 profile domain-containing protein)
- hif-1 (Hypoxia-inducible factor 1;PAS domain-containing protein)
- hmg-1.2 (High mobility group protein 1.2)
- hsp-16.1 (Heat shock protein Hsp-16.1/Hsp-16.11)
- inx-19 (Innexin-19)
- ncs-4 (EF-hand domain-containing protein)
- ncs-5 (EF-hand domain-containing protein)
- ncs-7 (EF-hand domain-containing protein)
- nurf-1 (Bromo domain-containing protein;Bromodomain-containing protein;DDT domain-containing protein;Nucleosome-remodeling factor subunit NURF301;Nucleosome-remodeling factor subunit NURF301-like)
- pbo-4 (Na(+)/H(+) exchanger protein 7)
- pde-1 (Phosphodiesterase;putative 3',5'-cyclic phosphodiesterase pde-1)
- pde-2 (putative 3',5'-cyclic phosphodiesterase pde-2)
- shl-1 (BTB domain-containing protein)
- skn-1 (BZIP domain-containing protein;Protein skinhead-1)
- slo-2 (RCK N-terminal domain-containing protein)
- smf-3 (NRAMP-like transporter smf-3)
- ttm-1 (Zinc transporter ttm-1)

Gene set: metal ion binding (GO:0046872)
